Organism: Mus musculus
Source: RegNetwork

Targets (8):
Ngf, Vsx2, Alx4, Atoh7, Smarca2, Esr1, Pou6f1, Mixl1

Regulator: Pou4f2 (POU domain, class 4, transcription factor 2)
